Organism: Homo sapiens
Source: LncTarD

Positively regulated targets (2):
- CAMP (cathelicidin antimicrobial peptide): Breast cancer, cell growth(+);cell proliferation(+); PMID 30366079
- CREB1 (cAMP responsive element binding protein 1): Breast cancer, cell growth(+);cell proliferation(+); PMID 30366079

Regulator (lncRNA or gene): LINC01585 (long independently transcribed non-coding RNA 1585)
